Disease: Adenoma
Species: Homo sapiens
Database: DisGeNET, curated associations
UMLS: C0001430
Class: Neoplastic Process

Associated genes (36):
- APC (APC regulator of Wnt signaling pathway): score 0.40; CTD; 5 papers
- BCL2 (BCL2 apoptosis regulator): score 0.40; CTD; 2 papers
- CTNNB1 (catenin beta 1): score 0.40; CTD; 2 papers
- IGF1 (insulin like growth factor 1): score 0.40; CTD; 1 papers
- KCNJ5 (potassium inwardly rectifying channel subfamily J member 5): score 0.40; CTD; 2 papers
- KRAS (KRas proto-oncogene, GTPase): score 0.40; CTD; 4 papers
- PRL (prolactin): score 0.40; CTD; 2 papers
- TP53 (tumor protein p53): score 0.40; CTD; 1 papers
- TSHR (thyroid stimulating hormone receptor): score 0.40; CTD; 1 papers
- AIP (AHR interacting HSP90 co-chaperone): score 0.40; CTD; 1 papers
- MUC2 (mucin 2, oligomeric mucus/gel-forming): score 0.38; CTD; 1 papers
- AMACR (alpha-methylacyl-CoA racemase): score 0.36; CTD; 1 papers
- CACNA1D (calcium voltage-gated channel subunit alpha1 D): score 0.35; CTD; 2 papers
- VHL (von Hippel-Lindau tumor suppressor): score 0.35; CTD; 1 papers
- ATP1A1 (ATPase Na+/K+ transporting subunit alpha 1): score 0.34; CTD; 2 papers
- SELENOP (selenoprotein P): score 0.33; CTD; 1 papers
- ALOX5 (arachidonate 5-lipoxygenase): score 0.32; CTD; 1 papers
- ATP2A3 (ATPase sarcoplasmic/endoplasmic reticulum Ca2+ transporting 3): score 0.32; CTD; 1 papers
- ATP2B3 (ATPase plasma membrane Ca2+ transporting 3): score 0.31; CTD; 1 papers
- BCL2L1 (BCL2 like 1): score 0.31; CTD; 1 papers
- CYP1B1 (cytochrome P450 family 1 subfamily B member 1): score 0.31; CTD; 1 papers
- SLC19A1 (solute carrier family 19 member 1): score 0.31; CTD; 1 papers
- TXNRD1 (thioredoxin reductase 1): score 0.31; CTD; 1 papers
- TRPM7 (transient receptor potential cation channel subfamily M member 7): score 0.31; CTD; 1 papers
- GJA1 (gap junction protein alpha 1): score 0.30; CTD; 1 papers
- GJB1 (gap junction protein beta 1): score 0.30; CTD; 1 papers
- MTRR (5-methyltetrahydrofolate-homocysteine methyltransferase reductase): score 0.30; CTD; 1 papers
- NF1 (neurofibromin 1): score 0.30; CTD; 1 papers
- PTMA (prothymosin alpha): score 0.30; CTD; 1 papers
- TCN2 (transcobalamin 2): score 0.30; CTD; 1 papers
- ABCG2 (ATP binding cassette subfamily G member 2 (JR blood group)): score 0.30; CTD; 1 papers
- SUZ12 (SUZ12 polycomb repressive complex 2 subunit): score 0.30; CTD; 1 papers
- MIR144 (microRNA 144): score 0.30; CTD; 1 papers
- MIR345 (microRNA 345): score 0.30; CTD; 1 papers
- MIR425 (microRNA 425): score 0.30; CTD; 1 papers
- MIR497 (microRNA 497): score 0.30; CTD; 1 papers
